Organism: Candidozyma auris
Source: Gene Ontology annotations
Aspect: cellular component
Evidence codes: IEA electronic annotation

Genes annotated directly (2):
- CJI97_000412: part of, IEA
- CJI97_003175: part of, IEA

GO term: checkpoint clamp complex
Conserved heterotrimeric complex of PCNA-like proteins that is loaded onto DNA at sites of DNA damage.
Identifier: GO:0030896
Synonyms: CCC; Rad9-Hus1-Rad1 (9-1-1) clamp complex
Parent terms: is a nuclear protein-containing complex; part of condensed nuclear chromosome
